Limb_bud
Homo sapiens, Enrichr library Jensen TISSUES

Set type: genes or proteins expressed in a tissue or cell type
Resource: http://tissues.jensenlab.org/

Genes (18):
- HOXB6 (homeobox B6)
- SDC3 (syndecan 3)
- HOXA9 (homeobox A9)
- LMBR1 (limb development membrane protein 1)
- GLI3 (GLI family zinc finger 3)
- ALX4 (ALX homeobox 4)
- CRABP1 (cellular retinoic acid binding protein 1)
- ACAN (aggrecan)
- HAND2 (heart and neural crest derivatives expressed 2)
- SERTAD4 (SERTA domain containing 4)
- MAB21L2 (mab-21 like 2)
- RIMS4 (regulating synaptic membrane exocytosis 4)
- MYOG (myogenin)
- SCUBE3 (signal peptide, CUB domain and EGF like domain containing 3)
- GDF5 (growth differentiation factor 5)
- MYF6 (myogenic factor 6)
- EN1 (engrailed homeobox 1)
- IHH (Indian hedgehog signaling molecule)
